# double-strand break repair via alternative nonhomologous end joining

Organism: Dictyostelium discoideum
Source: Gene Ontology annotations
Aspect: biological process
Evidence codes: IBA biological aspect of ancestor

An instance of double-strand break repair via nonhomologous end joining that is independent of factors important for V(D)J recombination (as opposed to classical nonhomologous end joining). It often results in a deletion with microhomology (i.e. 5-25bp homology) at the repair junction. Among different subclasses of nonhomologous end joining (NHEJ), alternative NHEJ appears to play a significant role in the etiology of mutations that arise during cancer development and treatment.

Genes annotated directly (1):
- DDB_G0282679 (hypothetical protein): involved in, IBA

Identifier: GO:0097681
Synonyms: double-strand break repair via microhomology-mediated end joining
Parent terms: is a double-strand break repair via nonhomologous end joining
